Evx1 (even-skipped homeobox 1)
Mus musculus, DoRothEA, low-confidence levels D and E

Confidence scale: A (highest, curated) to E (lowest, predicted from motifs or co-expression)

Confidence E, negative mode of regulation (1):
- Gsc (goosecoid homeobox)

Confidence E, positive mode of regulation (313):
Zfp638, Fgd3, Myom3, Nbl1, Ptprn2, Pcif1, Slc7a8, Myb, Serpinb9f, Prkch, Ndufaf7, Trdmt1, Cpeb1, Csnk1a1, Serpinb9c, Abca4, Zic4, Fezf2, Prodh, Glra2, Aamp, Lgr4, Serpinb9g, Tmem9, Or52r1,
Taf9, Tpcn1, Tmem255a, Map4k4, Cacna1d, Spag11b, Cwc22, Gprc5c, Bend6, Pcdhga3, Bank1, Mybbp1a, Plce1, Gja4, Trib3, Lzts2, Adgb, Ghr, Gc, Unkl, Sez6, Kcnt2, Hmcn1, Serpinb9d, Arhgap42,
Ipcef1, Serpinb9, Yju2, Spink2, Or1j4, Or5af2, Ahcyl2, Cpeb4, Mapk10, Ralgapb, Tmem182, Serpinb9e, Olfm3, Slc20a2, Prss56, Pmch, Sox6, Ccdc120, Ppm1j, Crisp2, Nrk, Sez6l2, Mrgbp, Or13a1, Dennd3,
Nadk, Rtn1, Ccdc81, Rbpms2, Thra, Fmo2, Adcy5, Arhgap11a, Csn1s1, Mepe, Pou5f1, Gip, Csnk2a1, Cfap45, Tent4a, Pcdh8, Rcan1, Tsga13, Lhfpl2, Sall4, Asb10, Cd9, Araf, Ptdss1, Gas7,
Usp6nl, Or5af1, Ccl8, Sgk1, Krt25, Wfdc2, Nkx2-1, Igf2bp2, Pdzd2, Glrb, Sema6d, Ccno, Gnas, Aplf, Afap1l1, Frg2f1, Ttll7, Serpinb9h, Eif2ak4, Zmpste24, Zp3, Kin, Atxn1, Zranb1, Ldlrap1,
Or52r1c, Ddx60, Loxhd1, Aldh1a1, Apba2, Asph, Cracdl, Hp, Piwil2, Ccdc73, Adamts16, Adprh, Pkd1l1, Nat1, Serpinb9b, Ivns1abp, Thoc2, Cabs1, Cryga, Pin4, Bmpr1b, Zfp202, Ecm2, Hapln3, Ms4a4a,
Gtpbp2, Igdcc4, Or6k4, Bag4, Nt5c3, Uncx, Msgn1, Cers5, Tacc2, Bcr, Rem2, U2surp, Txlna, Or9e1, Fbxo30, Casq1, Klhl31, Zc4h2, Mylk4, Gpm6a, Nat2, Rnf43, Muc4, Gucy2c, Ube2h,
Or52r1b, Cenph, Ogg1, Tut7, Arhgef18, Rbm8a2, Thap7, 1700113H08Rik, Bcas1, Wipf2, Slc24a1, Pcdh1, Sdad1, Spmip8, Thyn1, BC035947, Mroh7, Dlc1, Brd3, Edar, Abi3bp, Celf2, Hcrt, Srm, Slc31a2,
Heg1, Yme1l1, Ppef1, Clec4d, Rp1, Zbtb46, Bach2, Ccl12, Septin6, Sco1, Nat3, Rassf8, Ccpg1, Triml2, Myh7b, Rxylt1, Tnfrsf9, Ddx42, Slc46a3, Alas2, Tmem273, Orc3, Ntrk2, Asic4, Smim7,
Zfp64, Zbtb49, 4933402J07Rik, Palmd, Sash1, Chrnb4, Ndnf, Map4k2, H3c10, Slc12a1, Scn11a, Or5bw2, Vsig8, Ttn, Ckmt1, Mms19, Cecr2, Ubac2, Rbm8a, Adcy6, Hexim2, Mga, Ccdc54, Ccnb3, Aldh1a7,
Paqr3, Zc3h13, Lnpep, Dusp11, Tenm4, Pkib, Stard3, Pyroxd1, Dmrta2, Daam2, Ccdc180, Svil, Fbxo2, Slu7, Zmym1, Fam107b, Rhoh, Tas2r119, Kdm1b, Sh3yl1, Egflam, Pou6f1, Lix1, Neurl1b, Acad8,
Adipor1, Adgrg6, Abtb3, Tagln3, Cer1, Slc7a13, Dnajc21, Ift88, Evl, Adpgk, Vps13b, Etv1, Slc1a6, Ak6, Ptpn12, Rps25, Kcns1, Taco1, Sh3tc2, Rp1l1, Aqp2, Barhl1, Nav2, Sun5, Phip,
Gpbp1l1, Nop14, Zfhx3, Zfp853, Dzank1, Trdn, Pitx1, Ddx11, Ap1b1, Knstrn, Crnn, Pfkfb1, Slc16a14
